Organism: Caenorhabditis elegans
Source: Gene Ontology annotations
Aspect: biological process
Evidence codes: IMP mutant phenotype

Genes annotated directly (3):
- lin-14 (Protein lin-14): involved in, IMP PMID:12871707
- lin-29 (C2H2-type domain-containing protein;Zinc finger transcription factor lin-29): involved in, IMP PMID:32223899
- blmp-1 (B lymphocyte-induced maturation protein 1 homolog): involved in, IMP PMID:24613396

GO term: regulation of nematode larval development, heterochronic
Any process that modulates the consistent predetermined time point at which a nematode larva progresses from an initial condition to a later condition and the rate at which this time point is reached.
Identifier: GO:0090444
Parent terms: is a regulation of development, heterochronic; is a regulation of nematode larval development
Child terms with annotated genes: negative regulation of nematode larval development, heterochronic (1)
